Organism: Mus musculus
Source: miEAA, miRTarBase mature

microRNAs (3):
mmu-miR-1896 mmu-miR-450b-5p mmu-miR-692

microRNA set: Cabp5
